Organism: Homo sapiens
Source: miEAA, NPInter mature

microRNAs (22):
hsa-miR-301a-3p, hsa-miR-20a-3p, hsa-miR-19b-1-5p, hsa-miR-130a-3p, hsa-miR-34c-5p, hsa-miR-454-3p, hsa-miR-4295, hsa-miR-4465, hsa-miR-130b-3p, hsa-miR-26a-2-3p, hsa-miR-26b-3p, hsa-miR-1297, hsa-miR-106a-3p, hsa-miR-20b-3p, hsa-miR-17-3p, hsa-miR-526b-3p, hsa-miR-93-3p, hsa-miR-3666, hsa-miR-19a-3p, hsa-miR-301b-3p, hsa-miR-106b-3p, hsa-miR-519d-3p

microRNA set: CCSER2
